microRNA set: ASH2L
Species: Homo sapiens
Database: miEAA, NPInter mature

microRNAs (21):
- hsa-miR-125b-2-3p
- hsa-miR-150-3p
- hsa-miR-224-3p
- hsa-miR-2278
- hsa-miR-27a-3p
- hsa-miR-29b-2-5p
- hsa-miR-29c-3p
- hsa-miR-3121-3p
- hsa-miR-3150a-3p
- hsa-miR-3175
- hsa-miR-3198
- hsa-miR-362-3p
- hsa-miR-4254
- hsa-miR-4274
- hsa-miR-4309
- hsa-miR-488-3p
- hsa-miR-491-3p
- hsa-miR-513a-3p
- hsa-miR-522-3p
- hsa-miR-877-3p
- hsa-miR-940
